Organism: Homo sapiens
Source: Probes & Drugs

Targets (15):
- ANPEP (alanyl aminopeptidase, membrane): biochemical pActivity 4.8; cellular pActivity 4.53
- APEX1 (apurinic/apyrimidinic endodeoxyribonuclease 1): biochemical pActivity 4.4
- ERAP1 (endoplasmic reticulum aminopeptidase 1): cellular pActivity 4.35
- LAP3 (leucine aminopeptidase 3): biochemical pActivity 7.7
- LMNA (lamin A/C): biochemical pActivity 5.42
- LNPEP (leucyl and cystinyl aminopeptidase): biochemical pActivity 6.53
- LTA4H (leukotriene A4 hydrolase): inhibitor; biochemical pActivity 5.4; cellular pActivity 6.64
- M1AAP: biochemical pActivity 6.64
- MMP2 (matrix metallopeptidase 2): biochemical pActivity 4.66
- NPEPPS (aminopeptidase puromycin sensitive): biochemical pActivity 5.46
- NPSR1 (neuropeptide S receptor 1): biochemical pActivity 4.6
- NR3C1 (nuclear receptor subfamily 3 group C member 1): biochemical pActivity 4.7
- PMP22 (peripheral myelin protein 22): biochemical pActivity 4.82
- RNPEP (arginyl aminopeptidase): biochemical pActivity 6.22
- SLC15A2 (solute carrier family 15 member 2): cellular pActivity 4.75

Compound: UBENIMEX
